# increased circulating tumor necrosis factor level

Organism: Rattus norvegicus
Source: Rat Genome Database, Mammalian Phenotype annotations

greater amount in the blood of a serum glycoprotein produced by activated macrophages and NK cells and involved in initiating local inflammatory responses, particularly by its action on the endothelium of local blood vessels; its actions result in increased vascular permeability and induction of expression of adhesion molecules on the endothelium

Genes whose perturbation gives this phenotype (3):
- Arsb (arylsulfatase B): PMID:21887218
- Gla (galactosidase, alpha): PMID:34320241
- Gja8 (gap junction protein, alpha 8): PMID:27871290

Identifier: MP:0008553
Synonyms: increased circulating cachectin level; increased circulating TNFA level; increased circulating tumor necrosis factor alpha level; increased circulating tumour necrosis factor alpha level; increased circulating tumour necrosis factor level
Parent terms: is a abnormal circulating tumor necrosis factor level; is a increased circulating cytokine level
